# PI5P Regulates TP53 Acetylation

Organism: Homo sapiens
Source: miEAA, miRPathDB Reactome mature

microRNAs (15):
- hsa-miR-101-5p
- hsa-miR-1185-5p
- hsa-miR-1238-5p
- hsa-miR-1296-3p
- hsa-miR-140-5p
- hsa-miR-193b-3p
- hsa-miR-200b-3p
- hsa-miR-200c-3p
- hsa-miR-324-5p
- hsa-miR-3679-5p
- hsa-miR-425-5p
- hsa-miR-4758-5p
- hsa-miR-574-3p
- hsa-miR-6729-3p
- hsa-miR-6835-5p
